# NONHSAG045375

Organism: Homo sapiens
Source: miEAA, NPInter mature

microRNAs (14):
hsa-miR-526b-3p, hsa-miR-106a-3p, hsa-miR-221-3p, hsa-miR-139-3p, hsa-miR-302b-3p, hsa-miR-520a-5p, hsa-miR-302a-3p, hsa-miR-302e, hsa-miR-519d-3p, hsa-miR-520b-3p, hsa-miR-106b-3p, hsa-miR-302d-3p, hsa-miR-520c-3p, hsa-miR-20b-3p
